# patched binding

Organism: Xenopus tropicalis
Source: Gene Ontology annotations
Aspect: molecular function
Evidence codes: IBA biological aspect of ancestor; IEA electronic annotation

Binding to a patched (ptc) protein, a receptor for hedgehog proteins.

Genes annotated directly (1):
- dhh (desert hedgehog): enables, IEA; IBA

Genes annotated directly: enables, IBA (4):
bbs1, ihh, smo, shh

Identifier: GO:0005113
Synonyms: ptc binding
Parent terms: is a signaling receptor binding
